Gene list: BHLHE40_ENCODE
Species: Homo sapiens
Database: Enrichr library ENCODE and ChEA Consensus TFs from ChIP-X
Set type: target genes near binding peaks of a transcription factor in ChIP experiments

Genes (348):
ABCD1, ACAD9, ACOX1, ADSL, AGPAT5, AGTPBP1, AIFM2, AMDHD2, ANAPC13, ANKRD12, ANKRD37, ANXA4, AP5Z1, ARFGEF2, ARHGAP12, ARHGDIA, ARL2, ASPSCR1, ATG3, ATL2, ATOSB, ATP6V1C1, ATP6V1H, ATXN2, AVPI1,
AXIN2, BAX, BBC3, BCAP31, BFAR, BHLHE40, BNIP3, BPTF, BSG, CACUL1, CACYBP, CAMK2D, CASC3, CATSPERD, CCDC126, CCDC86, CCNYL1, CD164, CDH15, CDK4, CDK5R1, CDKN1B, CEP63, CFAP20, CISD2,
CITED2, CLCN6, CLN3, CLTC, CNPPD1, COQ8A, CPEB2, CREBRF, CRLF3, CRY2, CTSA, CUTA, CUX1, DAGLB, DCK, DDX18, DDX39A, DDX3X, DGAT2, DHODH, DHX33, DLEU2, DNAAF1, DNAJC8, DPY19L3,
DTD1, DVL2, DYRK1A, EGLN2, EIF4A1, EIF5A2, EME2, ENO1, ENOPH1, EPB41L4B, ERLIN1, ERLIN2, ERP29, EZH1, FAM168B, FAM53B, FNIP1, FOXO3, FOXRED2, FTL, GABARAP, GET3, GET4, GGA2, GMFB,
GNA13, GNS, GPALPP1, GTF2H1, H2AZ1, HELQ, HES1, HEXA, HIF1A, HLF, HMGN2, HMOX2, HNRNPDL, HPS3, HPS5, HRAS, HS1BP3, HSDL1, HSF2, HSPBAP1, HSPH1, IBA57, ICAM5, IFT140, IGF2BP3,
IGF2R, ILF3, IMPA2, IPO4, IRF2, JADE2, JMY, KAT5, KAT6A, KLF10, KLF11, KLF16, KLHL12, KPNA2, LAMP1, LAMTOR1, LIN54, LONP1, LPIN2, LRRC56, LRRC58, LSM14B, LSS, MACROD1, MAGED2,
MAPK1, MAPK6, MATR3, MBTD1, MC1R, MCRIP1, MEPCE, MEX3D, MICU1, MIEN1, MIR148A, MLLT1, MMS19, MRPL28, MRPL37, MRPS18C, MRPS34, MTCH2, MTHFR, MTMR12, MTX3, MYO9A, NAMPT, NAPA, NBR1,
NCBP1, NCOA2, NEAT1, NEK2, NEMP1, NEURL2, NISCH, NME3, NMRAL1, NOCT, NOP53, NPTN, NR1D1, NR1D2, NR6A1, NT5C, NUFIP1, NUP50, NUP88, OSER1, PAK1IP1, PATZ1, PC, PDCD6IP, PDHB,
PDPR, PEPD, PER1, PER2, PET117, PFN1, PGRMC2, PHB1, PHLPP1, PIAS2, PICALM, PIK3IP1, PIKFYVE, PIP4P1, PKN1, PLCXD1, PLD6, PLIN2, PPIA, PRKCE, PRRC2C, PSAP, PSME3, PTMA, PUS7,
QSOX2, RAB21, RAB4A, RABEP1, RAD9A, RALGDS, RCOR3, RETREG2, REV1, REV3L, RFX5, RHOBTB3, RIF1, RMND5A, RNF138, RNF146, RPAIN, RPF2, RPS6KA4, RRAGC, RRN3, RSAD1, S100PBP, SACK1G, SAE1,
SCAP, SEC24A, SEPHS2, SIL1, SIRT1, SKIDA1, SLC16A1, SLC20A2, SLC25A33, SLC25A36, SLC25A5, SLC35A5, SLC35H1, SLC36A1, SLC38A2, SLC43A1, SLC49A4, SLC68A1, SLC7A5, SMG1, SMYD3, SNX2, SOCS2, SOX12, SPAG9,
SPHK1, SPNS2, SPPL3, SPRED1, SRFBP1, STAT6, STMN1, SYNCRIP, SYNRG, TBC1D13, TBC1D15, TBC1D5, TBCEL, TBL1X, TEN1, TENT5A, TENT5B, TEX10, TEX264, TLE6, TMEM116, TMEM120A, TMEM123, TNFAIP3, TNNC1,
TOMM20, TPRA1, TRPM7, TSTD2, U2SURP, UBAP2L, UBE2B, UBE2D3, UBE2Q1, UBTD1, UQCC2, USP3, USP32, USP36, USP49, USP6NL, USP9X, UTP18, UVRAG, VPS26A, WASHC4, WDR26, WDR62, WDSUB1, WWP2,
XPO1, XPO6, XYLB, YARS1, YEATS2, YPEL1, YPEL5, YTHDF1, YWHAQ, ZBTB11, ZBTB7B, ZC3H11A, ZC3H4, ZC3H6, ZCWPW1, ZDHHC23, ZNF263, ZNF292, ZNF296, ZNF367, ZNF526, ZNRF2, ZNRF3
